Gene list: PMC7553275-ppat.1008851.s008.xlsx-UP EAEC Genes overlap-Common To Duodenum Jejunum And Colon
Species: Homo sapiens
Database: Enrichr library Rummagene signatures
Study: PMC7553275
Set type: gene sets mined from supplementary tables of open-access papers
Resource: https://rummagene.com/

Labelled up (23):
ADM, ARL4C, CBX4, CYSRT1, DUSP5, ERRFI1, FGFBP1, GAN, GCOM1, MYZAP, PARD6B, PIM3, POLR2M, PPP3R1, RGMB, RRAD, SCAND1, SLC1A5, SLC7A5, TNFSF9, UGCG, WEE1, ZFP36L1
